# DOT1L

Organism: Homo sapiens
Source: miEAA, miRTarBase mature

microRNAs (46):
- hsa-miR-3663-3p
- hsa-miR-6766-5p
- hsa-miR-541-5p
- hsa-miR-4676-3p
- hsa-miR-5010-3p
- hsa-miR-5690
- hsa-miR-5585-3p
- hsa-miR-128-1-5p
- hsa-miR-7110-5p
- hsa-miR-1208
- hsa-miR-512-5p
- hsa-miR-1227-5p
- hsa-let-7c-5p
- hsa-miR-2113
- hsa-miR-6835-5p
- hsa-miR-1249-5p
- hsa-miR-6787-3p
- hsa-miR-4781-3p
- hsa-miR-6756-5p
- hsa-miR-128-2-5p
- hsa-miR-92a-3p
- hsa-miR-4443
- hsa-miR-29c-3p
- hsa-miR-6804-5p
- hsa-miR-92a-2-5p
- hsa-miR-6842-5p
- hsa-miR-4447
- hsa-miR-6515-5p
- hsa-miR-5692a
- hsa-miR-6751-5p
- hsa-miR-485-5p
- hsa-miR-6845-5p
- hsa-miR-329-5p
- hsa-miR-452-5p
- hsa-miR-892c-3p
- hsa-miR-6762-5p
- hsa-miR-29b-3p
- hsa-miR-6803-5p
- hsa-miR-29a-3p
- hsa-miR-6797-5p
- hsa-miR-767-5p
- hsa-miR-412-3p
- hsa-miR-589-3p
- hsa-miR-1203
- hsa-miR-6752-5p
- hsa-miR-4472
